C18orf25
Homo sapiens, miEAA, NPInter mature

microRNAs (33):
hsa-miR-105-3p, hsa-miR-1255a, hsa-miR-1255b-5p, hsa-miR-1283, hsa-miR-1322, hsa-miR-148a-3p, hsa-miR-148b-3p, hsa-miR-152-3p, hsa-miR-155-3p, hsa-miR-183-3p, hsa-miR-216b-5p, hsa-miR-3153, hsa-miR-3198, hsa-miR-3202, hsa-miR-363-3p, hsa-miR-382-3p, hsa-miR-4303, hsa-miR-548a-5p, hsa-miR-548b-3p, hsa-miR-548c-3p, hsa-miR-548d-3p, hsa-miR-548h-5p, hsa-miR-548i, hsa-miR-548j-5p, hsa-miR-548n,
hsa-miR-548w, hsa-miR-559, hsa-miR-561-3p, hsa-miR-573, hsa-miR-583, hsa-miR-608, hsa-miR-7-1-3p, hsa-miR-7-2-3p
